Organism: Caenorhabditis elegans
Source: WormEnrichr library Coexpression Predicted GO Biological Process 2018
Set type: genes predicted for the term from their co-expression with genes already linked to it

Genes (197):
mig-13, unc-5, hmg-1.2, egl-30, ddr-1, marc-4, apg-1, mls-2, ceh-16, syg-2, cht-1, exc-9, hlb-1, F14B4.1, ceh-20, sek-1, efn-2, unc-129, set-16, epc-1, nhr-49, cki-1, plx-2, unc-130, cwn-1,
crb-1, col-121, rgs-1, egl-27, spc-1, unc-70, let-607, pha-4, gei-4, jac-1, mig-15, ceh-27, ced-11, plr-1, cnt-2, dys-1, ldb-1, arx-6, cyn-5, alg-1, tsp-21, eya-1, syd-2, hlh-14, pros-1,
daf-1, egl-46, pac-1, dsh-1, afd-1, pptr-1, ceh-32, his-71, vab-23, ags-3, ajm-1, rho-1, ain-1, fmi-1, sma-9, lgl-1, snf-1, unc-73, ceh-48, ergi-1, exc-4, asd-2, puf-9, elt-3, sucl-1,
ina-1, ptp-3, myrf-2, sup-12, unc-97, pmk-1, gldi-4, ces-2, shn-1, atf-2, let-19, jmjd-3.1, rabr-1, hmr-1, ebax-1, chd-3, nab-1, unc-33, cwn-2, pmk-3, nono-1, klp-20, hmg-1.1, dpy-27, lhpp-1,
ksr-1, grdn-1, aqp-2, Y67D8C.9, ergi-3, dct-1, lsy-2, lin-17, C17H11.6, unc-84, dep-1, lit-1, toca-1, tol-1, ham-2, sdn-1, mig-10, unc-115, let-526, daf-19, coh-1, unc-83, dhhc-10, dao-5, casc-3,
nhr-25, dlg-1, sup-37, syx-3, frm-2, dhcr-7, smp-1, zfp-1, sqst-1, ftt-2, mec-8, cst-1, madd-2, iff-2, pbrm-1, tag-196, emb-30, ptrn-1, dyb-1, mgl-1, lin-39, kal-1, cam-1, hbl-1, pkn-1,
apl-1, ain-2, tir-1, vab-3, hst-3.2, ten-1, ncl-1, hmp-1, dpy-17, mab-20, cyd-1, cfz-2, dgn-1, ntl-2.1, dpy-22, zag-1, vav-1, ceh-30, B0198.3, let-413, let-60, rgl-1, cbp-1, maea-1, pqn-80,
F47G4.4, lin-59, lsy-12, magi-1, mps-2, lrch-1, mec-6, unc-44, apb-1, ceh-6, tbx-2, sox-2, ttx-1, unc-112, goa-1, elt-6, nsy-4, tlp-1, nsy-1, unc-6, unc-62, sax-3

Gene set: axon extension (GO:0048675)
